# abdominal aortic aneurysm

Organism: Homo sapiens
Source: Harmonizome dataset GWASdb SNP-Disease Associations
Set type: disease
Association: gene-disease associations by manual GWAS curation
Measurement: genetic association by data aggregation from genome-wide association and other genetic association studies

An aortic aneurysm that is located_in the abdominal aorta. (Human Disease Ontology, DOID_7693)

Genes (15):
LDLR SLC30A8 LRP1 DAB2IP CDKN2B-AS1 TDRD10 MPPED2 GPC6 KCNIP3 RORA IL6R PGR MYT1L ZNF665 BMP4

Link: http://jjwanglab.org/gwasdb/gwasdb2/gwasdb2/go_trait/DOID:7693
